GO term: melanin metabolic process
Species: Mus musculus
Database: Gene Ontology annotations
Description: The chemical reactions and pathways involving melanins, pigments largely of animal origin. High molecular weight polymers of indole quinone, they are irregular polymeric structures and are divided into three groups: allomelanins in the plant kingdom and eumelanins and phaeomelanins in the animal kingdom.
Identifier: GO:0006582
Synonyms: melanin metabolism
Parent terms: is a phenol-containing compound metabolic process; is a secondary metabolic process; is a pigment metabolic process
Child terms with annotated genes: melanin biosynthetic process (11)
Aspect: biological process
Evidence codes: IMP mutant phenotype

Genes annotated directly (4):
- Tyrp1 (tyrosinase-related protein 1): acts upstream of or within, IMP PMID:9548375
- Vhl (von Hippel-Lindau tumor suppressor): acts upstream of or within, IMP PMID:22627278
- Myo5a (myosin VA): acts upstream of or within, IMP PMID:9548375
- Bcl2 (B cell leukemia/lymphoma 2): acts upstream of or within, IMP (occurs in hair follicle) PMID:11709185

Further genes annotated to more specific terms (9):
- Pmel (premelanosome protein)
- Cited1 (Cbp/p300-interacting transactivator with Glu/Asp-rich carboxy-terminal domain 1)
- Trpc1 (transient receptor potential cation channel, subfamily C, member 1)
- a (nonagouti)
- Tyr (tyrosinase)
- Mc1r (melanocortin 1 receptor)
- Slc45a2 (solute carrier family 45, member 2)
- Oca2 (oculocutaneous albinism II)
- Dct (dopachrome tautomerase)
